microRNA set: FANCI
Species: Homo sapiens
Database: miEAA, miRTarBase mature

microRNAs (6):
- hsa-miR-193b-3p
- hsa-miR-505-3p
- hsa-let-7c-5p
- hsa-miR-192-5p
- hsa-miR-21-5p
- hsa-miR-1-3p
